Organism: Mus musculus
Source: Enrichr library Allen Brain Atlas
Set type: genes expressed above or below the brain average in a brain structure
Resource: http://www.brain-map.org/

Up-regulated or higher (301):
Otol1, Llgl2, Gpr61, Lysmd4, Dnajc21, Sap18, Cyb561d1, Men1, Polr3h, Ammecr1l, Sh3gl3, Ecd, Sec22a, Rbm19, KIAA0101, Vezf1, Arid4b, Cggbp1, Efhd2, Obi1, Ppan, C20ORF27, Cebpa, Acap1, Pex11a,
Rgs3, Hspa12b, C4ORF33, Myo9b, Grpr, Rbm15b, Man2b1, Gnl2, Bend7, Zfp560, Haus2, Cenph, Ptcra, Uimc1, Drc4, Larp1, Ift56, Ptpn9, Plin2, Chek1, Prpf38a, Wwtr1, Fbxo41, Glod4, Chac1,
ZNF280B, Akap1, Tbc1d19, Abhd14b, Gart, Zfp281, Jag2, Ppp4r3b, C16ORF92, Sec14l2, Msl3, Ykt6, Ncoa2, Nap1l3, Nme4, Cpped1, Hand1, Plaur, Camk1g, Apbb1, Ncoa5, TCTE3, Aqp8, Gpkow, Dr1,
Stom, Ccl5, Gmpr2, Saa1, Tmem9, Mcm7, Klhdc2, Astl, Cxcr1, Mmadhc, Dcaf5, Pard6b, Isg15, Per2, Mns1, Elf2, Chek2, Ppwd1, Cux2, Eif2b4, Lima1, Ssh1, Slc35a5, Dnlz, Zfp593,
Bmal2, Casp9, Crk, Cd300lb, Gpr21, Irak1, Dnase2b, Hnrnpul2, Ssr2, Satb1, KIAA1462, Myl4, Cdt1, Spink5, Ptrh2, C19ORF81, Gimap8, Atp1a1, Ubl5, Stub1, Adgrg2, Or51i2, Wdr33, Prpf39, Nos3,
Casp7, Cnpy4, Usp10, Dusp26, Ddx42, Atxn1, Nr3c1, Agbl4, Gnpnat1, Siglecg, Podnl1, Yju2, Adam17, Itga2b, Mdfic, Fam174a, Srp54a, Wnt9a, Ctsg, Fbrs, ZNF648, Yme1l1, Dbt, Ftsj3, Timm8b,
Abl1, Ankrd42, Esrp1, Rhbdf1, Ralbp1, Rps27a, Zfp428, Casp4, Cldn9, Sp4, Rrm1, Sft2d1, Eci2, Bnip3l, Tnnt3, Nmur2, Lhfpl1, Ptp4a2, Creb3, Cytl1, Arhgap26, Rpa2, Rxfp1, Pkmyt1, Sec16a,
Trpc4ap, Alg6, Lrwd1, Eif2ak4, Wrap53, Srp14, Eeig1, Polq, Pias4, Slc9a4, Ppp1r10, Tmem240, Ccdc138, Lyar, Zc3h6, Rab20, Mindy4, Snrnp35, Churc1, Gosr1, Nop56, Arfip2, Srms, Dab2ip, Smg7,
Pitx2, Thap2, Ccnc, Slc49a4, Cables1, Tfpt, Barx2, Cdca2, Arhgap19, Maf1, Cd1d1, Smarca2, Sh3bp4, Ros1, Slc30a7, Rcsd1, Usp13, Ift172, Myo3b, Baz2a, Spata24, Hic1, Ddx25, Glis1, Ager,
Akirin1, Tnpo3, Eid3, Bpifb3, Ferd3l, Snx5, Fadd, Ccl4, Zfp655, Snapc5, Xab2, Tbl1x, Hif1a, Efhb, Zbtb33, Elk3, Zfp366, Strc, Apbb1ip, Nfyb, Zfp598, Nudt14, C17ORF58, Tas1r1, Tmem11,
Ccn1, L3mbtl3, Ubiad1, Nudcd3, Ccdc70, Samd4b, Pik3r5, Baiap2l2, Tspan32, Ptrh1, Yipf3, Bysl, Zc3h14, Birc2, Tut1, Gpd2, Cnnm3, Uncx, ZNF790, Slc10a7, Ahrr, Pdlim1, Kel, Tent2, Rxrb,
Polr1h, Grm3, ZNF43, Anapc7, Adam7, Gan, Sfrp4, Scn11a, Ttc21b, Ssr4, Lrrc32, Dnajc8, Washc3, Dcaf11, Cd44, Eed, Adamts9, Irx6, Yipf2, Lpcat3, Six1, Samd7, Fbf1, Arf4, Tgfb3,
Arx

Down-regulated or lower (300):
Gli1, Slc35e1, Apof, Slc35f2, Adi1, Gp1ba, Slc33a2, Pter, Slc15a5, Napepld, Pkd2l2, Sdc4, Ostc, Rhoc, Ebf3, Nfatc1, Epyc, Mepce, Rbbp6, Cmklr2, Btbd16, Loxl4, Ttc16, Atad5, Anxa9,
Zfand2a, Aldh1l1, Cdk5r1, Or2ag1, REG1B, Iqcf5, Slc26a5, Axin1, Zfp263, C8ORF58, Vps50, Marchf3, Tfap4, Trp53rkb, Rnf216, Enpp4, Mefv, H1f6, KIAA0040, Asb1, Amy2b, Trim50, Pabpc4, Zfand2b, Slc1a7,
Tnfsf13b, Tifa, Golgb1, Sycp2, Bcs1l, Masp2, Atp2c1, Prkaa1, C20ORF141, Itih5, Kirrel2, Sox13, Zfhx3, Glo1, Col8a2, Apool, Ap2a1, Rab37, Neu2, Uqcrc2, Nt5c3, Ier3ip1, Lpo, Zscan10, Serpinf1,
Mgam, Gstcd, Angptl4, Cldn10, Dhrs7c, Hook3, Wdr55, Amdhd2, Trpm5, Slc9a8, Bet1, Pax5, Ppy, Fbxo36, Mtss1, Hemgn, Hdc, Or1m1, Serp1, Foxi3, Ufc1, Fbxo5, Slc34a1, Wdr25, Kyat1,
Trnt1, Lamp2, Ptbp2, Haus1, Get4, Krt34, Tnfsf14, Grm6, Ano1, Tlr6, Cib1, Ctrc, Pwp1, Fbln1, Gstm4, Adam28, C14ORF37, Tm4sf20, Psmg2, Mapk6, Hapln2, Adat1, C3ORF52, Peli3, Slc35a3,
Pdgfrl, Mtr, Pik3r4, Rarres2, Sardh, Nans, Pstpip1, Capn9, Bend3, Trim9, Rab3il1, Cma1, Dynlt5, Rassf9, Zbp1, Dlec1, Slc22a12, Rab13, Slc30a10, Teddm1a, GZMH, Lysmd3, ZNF205, Pnp, Usp51,
Slc25a15, Tktl1, Tas2r142-ps5, Mark4, Scpep1, Hsd17b2, Acmsd, Fabp5, Hhat, Pknox1, Neurl2, Nanp, Tmem150b, Dhrs13, Ttpa, Trim31, Poc1b, OR1I1, Eppin, Pex7, Lair1, Cela1, Dock8, Fgf17, Impg2,
Ldlr, Mpnd, Pank2, Mcm8, C16ORF52, Det1, Pcolce2, Idh2, Ift52, Lca5l, Ly75, Or52l1, Ric8b, Zfp30, Glb1l, Slc25a24, Fbxo28, Slc5a8, Gngt1, Eras, Pdik1l, Vcl, Dynlt2b, LOC100129924, Ly6g6d,
Fpgs, Nrip2, Krcc1, Sfswap, Nlrp3, Lrat, Dcp1b, Rbp3, Oas3, Miox, Fbxl13, Styxl1, Cacna1c, FAM127A, Tmf1, Znrf4, Chst3, Tmem185b, Nbas, Fbxo8, Fam151b, Nt5dc2, Paqr6, Nudcd2, C1galt1,
Riok2, Rbm27, Or11h6, Chpt1, Cryba2, Lgals3, Lrrc36, Upk3b, Uqcrq, Pex3, Zfand5, Tmem53, Calr3, Ppp4r1, Or8i2, Spesp1, Eif6, OR51T1, Il7, Derl3, Dcstamp, Tmcc3, Suv39h2, Ms4a7, Hes3,
Trim68, CYP4F12, Lrrc20, Fxyd4, P2ry10, Chd7, Rubcnl, Morn3, Reep4, Pi4k2b, Zcrb1, Usp42, Pate2, Ctss, Tmem176a, Ifit1bl2, Noto, Flt1, Mtm1, Polr2b, Krt5, Pdk4, Zswim5, Slc15a2, TAS2R60,
Tchp, Dnmt3b, Exosc3, Dscc1, Ovca2, Dhfr, C10ORF11, Srd5a2, Sfr1, Telo2, Ppp4c, Fkbp9, Gpha2, Dpt, Agxt2, Ap4m1, Or52b2, Nat1, Immp2l, Liph, Txlng, Nodal, Ccrl2, Adamdec1, Ahsg

Set: Temporal association areas, layer 5
